# PTF1A (pancreas associated transcription factor 1a)

Organism: Homo sapiens
Source: TFLink, small-scale evidence

Targets (1):
- CEL (carboxyl ester lipase): inferred by curator [TRRUST]; PMID 11023822, 29087512
